Interleukin 31 receptor (IL31R)
Therapeutic Target Database, clinical trial target

Gene: IL31RA
Synonyms: hGLM-R; ZcytoR17; UNQ6368/PRO21073/PRO21384; Interleukin-31 receptor subunit alpha; IL-31RA; IL-31R-alpha; IL-31R subunit alpha; IL-31R; IL-31 receptor subunit alpha; Gp130-like receptor; Gp130-like monocyte receptor; GPL; GLM-R; Cytokine receptor-like 3; CRL3
Class: Cytokine receptor
Function: May function in skin immunity. Mediates IL31-induced itch, probably in a manner dependent on cation channels TRPA1 and TRPV1. Positively regulates numbers and cycling status of immature subsets of myeloid progenitor cells in bone marrow in vivo and enhances myeloid progenitor cell survival in vitro. Associates with OSMR to form the interleukin-31 receptor which activates STAT3 and to a lower extent STAT1 and STAT5.

Drugs by highest clinical status
Phase 3: Nemolizumab
